Gene set: PMC4996367 F1
Species: Homo sapiens
Database: Enrichr library PFOCR Pathways 2023
Study: PMC4996367
Set type: genes read from a pathway figure of a published paper
Resource: https://pfocr.wikipathways.org/

Genes (11):
APC, AR, C3, C5, CD28, CD4, CD40, CD46, CD86, NLRP3, TCN1
